Signature: StemCell_Seo07_61genes
Species: Homo sapiens
Database: GeneSigDB
Description: Table 1: The approved gene symbols and names in reference to HUGO Gene Nomenclature
Tissue: Stem Cell
Study organism: Human
Platform: affy_U133Plus2
Source paper: PMID 18034892, Table11

Genes (41):
- ABCG2 (ATP binding cassette subfamily G member 2 (JR blood group))
- ACKR3 (atypical chemokine receptor 3)
- ADAM19 (ADAM metallopeptidase domain 19)
- AKR1C1 (aldo-keto reductase family 1 member C1)
- ANXA8 (annexin A8)
- B4GALT1 (beta-1,4-galactosyltransferase 1)
- CDH2 (cadherin 2)
- COL1A1 (collagen type I alpha 1 chain)
- COL4A1 (collagen type IV alpha 1 chain)
- COL4A2 (collagen type IV alpha 2 chain)
- COL5A1 (collagen type V alpha 1 chain)
- FRMD5 (FERM domain containing 5)
- FSTL1 (follistatin like 1)
- GLIPR1 (GLI pathogenesis related 1)
- ID2 (inhibitor of DNA binding 2)
- IFI16 (interferon gamma inducible protein 16)
- IGFBP7 (insulin like growth factor binding protein 7)
- IL6R (interleukin 6 receptor)
- KRT4 (keratin 4)
- LRPPRC (leucine rich pentatricopeptide repeat containing)
- MATN2 (matrilin 2)
- MOB3B (MOB kinase activator 3B)
- MYL9 (myosin light chain 9)
- NEFL (neurofilament light chain)
- NPTX1 (neuronal pentraxin 1)
- NR0B1 (nuclear receptor subfamily 0 group B member 1)
- NTRK3 (neurotrophic receptor tyrosine kinase 3)
- RAB3B (RAB3B, member RAS oncogene family)
- RUNX2 (RUNX family transcription factor 2)
- SFMBT2 (Scm like with four mbt domains 2)
- SLC6A15 (solute carrier family 6 member 15)
- SPARC (secreted protein acidic and cysteine rich)
- SPOCK1 (SPARC (osteonectin), cwcv and kazal like domains proteoglycan 1)
- TAGLN (transgelin)
- TGM2 (transglutaminase 2)
- THBD (thrombomodulin)
- TM4SF1 (transmembrane 4 L six family member 1)
- TNFAIP6 (TNF alpha induced protein 6)
- TNS1 (tensin 1)
- ZNF267 (zinc finger protein 267)
- ZNF567 (zinc finger protein 567)
